# Epilepsy temporal lobe

Organism: Rattus norvegicus
Source: miEAA, MNDR precursor

microRNAs (74):
rno-mir-34c rno-mir-21 rno-mir-380 rno-mir-466b-1 rno-mir-211 rno-mir-879 rno-mir-379 rno-mir-331 rno-mir-23a rno-mir-152 rno-mir-375 rno-mir-127 rno-let-7c-1 rno-mir-455 rno-mir-328a rno-mir-143 rno-mir-543 rno-mir-142 rno-mir-361 rno-mir-137 rno-mir-758 rno-mir-296 rno-mir-540 rno-mir-883 rno-mir-485
rno-mir-345 rno-mir-29a rno-mir-146a rno-mir-301a rno-mir-383 rno-mir-27b rno-mir-181a-2 rno-mir-23b rno-mir-466c rno-mir-212 rno-mir-374 rno-mir-874 rno-mir-34a rno-mir-27a rno-mir-199a rno-mir-202 rno-mir-153 rno-mir-139 rno-mir-423 rno-mir-770 rno-mir-183 rno-mir-32 rno-mir-33 rno-mir-493 rno-mir-185
rno-mir-450a rno-mir-324 rno-mir-675 rno-mir-223 rno-mir-1188 rno-mir-135b rno-mir-873 rno-mir-466b-2 rno-mir-134 rno-mir-144 rno-mir-140 rno-mir-19a rno-mir-145 rno-mir-132 rno-mir-10a rno-mir-325 rno-mir-136 rno-mir-155 rno-mir-1912 rno-mir-98 rno-mir-210 rno-mir-99a rno-mir-666 rno-mir-365
